Jak-Stat signaling pathway
Rattus norvegicus, Rat Genome Database Pathway Ontology annotations

The Jak-Stat pathway is a main intracellular cascade initiated primarily in response to cytokine and also other ligand signaling. Four Janus kinases (Jak) and seven signal transducers and activators of transcription (Stat) families of proteins mediate the action of almost 40 cytokine receptors, including the receptor for leptin. Combinations between four Jak(s) and seven Stat(s) shape the outcome of ligand- triggered signaling through the various receptors.

Identifier: PW:0000209
Parent terms: is a signaling pathway pertinent to immunity; is a tyrosine-specific protein kinase mediated signaling pathway
Child terms with annotated genes: altered Jak-Stat signaling pathway (2)
Evidence codes: IDA direct assay; IEA electronic annotation; IMP mutant phenotype; ISO sequence orthology; ISS sequence or structural similarity; TAS traceable author statement

Genes annotated directly (30):
- Socs5 (suppressor of cytokine signaling 5): IEA from KEGG; ISO PMID:14607831
- Socs7 (suppressor of cytokine signaling 7): IEA from KEGG; ISO PMID:14607831
- Socs3 (suppressor of cytokine signaling 3): IEA from KEGG; ISS PMID:12039028
- Stat5b (signal transducer and activator of transcription 5B): IDA PMID:11064147; IDA PMID:12193540; IEA from KEGG; 1 more
- Pias3 (protein inhibitor of activated STAT, 3): IEA from KEGG; ISO PMID:16426581; ISS PMID:14607831
- Socs1 (suppressor of cytokine signaling 1): IEA from KEGG; ISS PMID:12039028
- Stat6 (signal transducer and activator of transcription 6): IEA from KEGG; ISO PMID:12039028; ISO PMID:17312100
- Stat2 (signal transducer and activator of transcription 2): IEA from KEGG; ISO PMID:12039028; ISO PMID:17312100
- Il15ra (interleukin 15 receptor subunit alpha): IMP PMID:19747902
- Socs2 (suppressor of cytokine signaling 2): IEA from KEGG; ISS PMID:12039028
- Il15 (interleukin 15): IDA PMID:8942753; IEA from KEGG
- Pias1 (protein inhibitor of activated STAT, 1): IEA from KEGG; ISO PMID:14607831; ISO PMID:16426581
- Pias4 (protein inhibitor of activated STAT, 4): IEA from KEGG; ISO PMID:14607831; ISO PMID:16426581
- Ptpn1 (protein tyrosine phosphatase, non-receptor type 1): ISO PMID:16426581
- Ptpn6 (protein tyrosine phosphatase, non-receptor type 6): IEA from KEGG; ISO PMID:16426581
- Jak1 (Janus kinase 1): TAS PMID:12087100; IEA from KEGG; ISO PMID:17312100
- Jak3 (Janus kinase 3): IEA from KEGG; ISO PMID:17312100; ISS PMID:8143863
- Stat4 (signal transducer and activator of transcription 4): IEA from KEGG; ISO PMID:12039028; ISO PMID:17312100
- Jak2 (Janus kinase 2): IDA PMID:11064147; IDA PMID:12107179; IEA from KEGG; 1 more
- Irf1 (interferon regulatory factor 1): IMP PMID:20980260
- Stat5a (signal transducer and activator of transcription 5A): IDA PMID:11064147; IEA from KEGG; ISO PMID:17312100; 1 more
- Tyk2 (tyrosine kinase 2): ISO PMID:12039028; ISO PMID:17312100
- Ptk2b (protein tyrosine kinase 2 beta): IMP PMID:11818507
- Socs4 (suppressor of cytokine signaling 4): IEA from KEGG; ISO PMID:14607831
- Pias2 (protein inhibitor of activated STAT, 2): IEA from KEGG; ISO PMID:16426581
- Stat3 (signal transducer and activator of transcription 3): TAS PMID:12087100; IEA from KEGG; ISO PMID:17312100
- Ptpn11 (protein tyrosine phosphatase, non-receptor type 11): IEA from KEGG; ISO PMID:16426581
- Socs6 (suppressor of cytokine signaling 6): ISO PMID:14607831
- Ptpn2 (protein tyrosine phosphatase, non-receptor type 2): ISO PMID:16426581
- Stat1 (signal transducer and activator of transcription 1): IDA PMID:12191995; IEA from KEGG; ISO PMID:17312100

Genes annotated directly: IEA from KEGG (113):
Tpo, Il22ra1, Csf2rb, Il10rb, Pim1, Il20rb, Il11, Akt2, Spry4, Il20ra, Pik3r2, Il12rb2, Clcf1, Ifng, Il7r, Il21, Ctf1, Ifna4l1, Ifna5, Il3ra, Spred2, Akt3, Cbl, Ifna1, Pik3cd,
Mpl, Sos1, Stam2, Cblb, Bcl2l1, Irf9, Ifna2, Akt1, Spry2, Il9, Grb2, Il12a, Il23a, Prl, Epor, Myc, Crlf2, Ifnb1, Il6, Il4, Il5, Pik3r5, Pik3ca, Il13, Il4r,
Cntf, Il11ra1, Lifr, Lif, Il9r, Prlr, Ifnl3, Crebbp, Ep300, Il6st, Lepr, Cblc, Csf3r, Spry3, Il22, Il10ra, Il23r, Lep, Il2rg, Il13ra1, Pik3r1, Gh1, Il7, Ghr, Ccnd1,
Il3, Ifngr2, Cish, Il5ra, Il2rb, Csf2, Csf3, Pik3r3, Ifnlr1, Spred3, Il21r, Il10, Ifngr1, Il20, Il2, Sos2, Il6r, Il22ra2, Il24, Stam, Osmr, Ccnd2, Ifnar1, Pik3cb, Epo,
Ifnk, Csf2ra, Ccnd3, Osm, Spred1, Ifna4, Il13ra2, Il12rb1, Cntfr, Tslp, Il2ra, Il19, Il12b
